Gene list: murine
Species: Homo sapiens
Database: Harmonizome dataset Phosphosite Textmining Biological Term Annotations
Set type: biological term
Association: protein-biological term associations by occurrence of biological term in abstracts of publications describing phosphosite on protein
Measurement: association by text-mining

Genes (297):
VASP, IRS2, STAT2, NOXA1, ZNF622, PTGIR, PLCG2, TACSTD2, JAK2, ATF2, ACLY, ERBB4, ACTN4, NCOA3, CRMP1, ESR2, PELI1, BAD, TP53, PLN, ATXN3, IKBKB, MYBPC3, HOXB7, EPOR,
FYN, MBP, SKAP2, CRK, MAPK9, CHEK2, THEMIS2, RAD9A, PLCG1, CDKN1A, JUN, ARHGAP35, IKZF1, EIF4E, CDK1, UBE2I, RUNX1, TNNI3, PAK1, CASP9, PECAM1, RARA, CCND1, EPHB2, TAL1,
PRKD1, EIF2AK2, CSF2RB, IKBKG, HSPB1, SCNN1A, CHUK, CDK16, GSK3A, INPP5D, STIP1, POU2AF1, CD4, SNAI1, RELB, PXN, TRPV4, PRLR, IRF8, ABCB1, ARNT, PRKCZ, IFI16, TPM1, PLA2G4A,
SMAD7, F9, CBL, KCND3, MARCKS, KRT8, MDM4, TXN, STAT5B, CD200R1, NOTCH1, RASGRP1, PIK3R1, MAPK1, STK11, PRKAR2A, HOXA9, AIP, ALK, CARD11, RPS6KA1, JUNB, PIM1, PTMA, MAPKAPK2,
MPL, CAMK2A, H2AX, PDLIM2, EZR, PRKRA, AKT1, KRT18, SHC1, SCNN1B, CREB1, LRP1, PDGFRB, BIRC5, AHR, LCP1, AR, CDC25B, MTSS1, CSF1R, PTPN1, CTNNB1, DPYSL2, LMNA, HIF1A,
CACNB2, OCLN, WAS, MAPK3, GSK3B, FOXO3, RAF1, TRIM28, FLI1, STAT1, RELA, RPS6KB1, SPN, PPARA, MKNK2, PRKAA2, MDM2, GRIN2B, CDC25C, ESPL1, IRS1, IL1R1, MAPK14, MAP2K1, KIT,
SYK, CALD1, EPRS1, CAMK2D, SLC12A1, LCP2, LIPE, PTEN, TNK2, SGO1, MYC, TRPC5, CEBPB, PRKAR2B, GATA3, ACACA, PGR, FOXO1, INSR, ENPP1, MAP3K11, CACNA1C, POLR2A, USP8, WIPF1,
EIF4EBP1, STAP2, AICDA, NFKBIA, GAB2, CCNE1, STAT6, PTK2, H3C1, CDK2, SRC, LEPR, MAPKAPK3, SRF, FLT3, GJA1, MYH9, DNMT1, STAT5A, GNA15, NPM1, PDIA6, SCNN1G, BCL2, MECOM,
DAPK3, OSMR, BTK, EPHB1, PTPN11, VRK1, CDKN1B, MKNK1, RB1, FMR1, CD40, ANKRD2, PLIN1, CUX1, POU5F1, PRKCD, NHERF1, EGFR, CD5, KCNMA1, PKD1, CHEK1, LTB4R, SH3GL1, PRKD2,
TRPC3, PRKAA1, LSP1, MAP3K5, PDPK1, MYBL2, MTOR, TOM1L1, IL2RB, SH3KBP1, CD22, PLK1, ATM, NR5A2, HMGB1, GATA1, RPS6KA5, SSB, SMAD4, TRIM21, CD3G, NME1, MAP2K6, RYR2, ESR1,
MAPK8, HLA-B, KDR, STAT3, DAPK1, ABL1, SIVA1, GLIS2, CCT2, OLIG2, DLX3, MST1R, KCNK2, IL1A, VCP, IL7R, TRPV1, SMAD2, ZAP70, RPS6, KMT2A, MYO5A, RYR1, AKT1S1, EIF2S1,
CDX2, NFE2, PRKCQ, GATA4, NOS3, DOK2, FABP4, MAPT, CFTR, CTTN, RPL13A, HCLS1, PPARG, HLA-A, NF2, MYOZ2, MCM3, LCK, SMAD3, PTK2B, PRKCH, IL6ST
